LN period neuron
Drosophila melanogaster, Alliance of Genome Resources curated wild-type expression

Period (FBgn0003068) expressing neuron of the adult brain whose cell body is located in the cortical region between the medulla and the central brain neuropil.

Identifier: FBbt:00004044
Parent terms: is a adult CNS neuron; is a adult pacemaker neuron; part of adult brain
Child terms with annotated genes: LN Pdf neuron (37); LNd neuron (26); LNv neuron (51); LN ITP neuron (10)

Genes expressed here (5):
- aus (argus): (adult stage, in situ reporter) PMID:34085929
- Clk (Clock): (adult stage, in situ reporter) PMID:19755581
- dco (discs overgrown): (adult stage, RNA in situ) PMID:9674431
- per (period): (adult stage, in situ reporter) PMID:11106063; (adult stage, RNA in situ) PMID:9674431
- tim (timeless): (adult stage, in situ reporter) PMID:9845369; (adult stage, RNA in situ) PMID:9674431

Further genes annotated to more specific terms (48):
Rh7, NPF, Slob, CG13248, Atx2, Wdr82, CG1275, crc, ITP, mael, Rdl, Gfrl, dsx, Pura, sNPF, TrpA1, CG7785, Nlg4, Tdc2, ChAT, Bx, HisCl1, qsm, nemy, Pdfr,
Hr51, cwo, l(2)Mai179, Srrm1, CkIIalpha, Dad, vri, for, slgA, cry, Pdf, dysc, cyc, CCHa1-R, Mef2, Phm, TfAP-2, nmo, Pdp1, Shaw, wake, dimm, FMRFa
